GO term: nuclear polyadenylation-dependent mRNA catabolic process
Species: Mus musculus
Database: Gene Ontology annotations
Description: The chemical reactions and pathways occurring in the nucleus and resulting in the breakdown of a messenger RNA (mRNA) molecule, initiated by the enzymatic addition of a sequence of adenylyl residues (polyadenylation) at the 3' end the target mRNA.
Identifier: GO:0071042
Parent terms: is a polyadenylation-dependent mRNA catabolic process
Aspect: biological process
Evidence codes: IEA electronic annotation; ISO sequence orthology; ISS sequence or structural similarity

Genes annotated directly (1):
- Pnpt1 (polyribonucleotide nucleotidyltransferase 1): involved in, ISS; IEA; ISO
